# hemivertebrae

Organism: Homo sapiens
Source: Harmonizome dataset HPO Gene-Disease Associations
Set type: phenotype
Association: gene-phenotype associations by mapping disease genes to disease phenotypes
Measurement: association by data aggregation

Absence of one half of the vertebral body. (Human Phenotype Ontology, HP_0002937)

Genes (24):
- SEMA3E (semaphorin 3E)
- HES7 (hes family bHLH transcription factor 7)
- ATRX (ATRX chromatin remodeler)
- FGFR1 (fibroblast growth factor receptor 1)
- RAD21 (RAD21 cohesin complex component)
- TMCO1 (transmembrane and coiled-coil domains 1)
- POR (cytochrome p450 oxidoreductase)
- EBP (EBP cholestenol delta-isomerase)
- ROR2 (ROR family WNT receptor 2)
- SUFU (SUFU negative regulator of hedgehog signaling)
- PTCH1 (patched 1)
- WASHC5 (WASH complex subunit 5)
- WNT7A (Wnt family member 7A)
- PTCH2 (patched 2)
- DLL3 (delta like canonical Notch ligand 3)
- B3GLCT (beta 3-glucosyltransferase)
- TBX6 (T-box transcription factor 6)
- SOX2 (SRY-box transcription factor 2)
- GLI3 (GLI family zinc finger 3)
- PUF60 (poly(U) binding splicing factor 60)
- IKBKG (inhibitor of nuclear factor kappa B kinase regulatory subunit gamma)
- JAG1 (jagged canonical Notch ligand 1)
- ORC1 (origin recognition complex subunit 1)
- CHD7 (chromodomain helicase DNA binding protein 7)

Link: http://compbio.charite.de/hpoweb/showterm?id=HP:0002937
